Organism: Rattus norvegicus
Source: Gene Ontology annotations
Aspect: biological process
Evidence codes: IEA electronic annotation; ISO sequence orthology; ISS sequence or structural similarity

Genes annotated directly (4):
- Cacna1c (calcium voltage-gated channel subunit alpha1 C): involved in, ISS; ISO
- Dsc2 (desmocollin 2): involved in, IEA; ISO
- Dsp (desmoplakin): involved in, IEA; ISO
- Ryr2 (ryanodine receptor 2): involved in, IEA; ISO

Genes annotated directly: involved in, ISO (7):
Pkp2 Jup Dlg1 Dsg2 Ctnna3 Trpm4 Cav1

Further genes annotated to more specific terms (1):
Bin1

GO term: regulation of ventricular cardiac muscle cell action potential
Any process that modulates the frequency, rate or extent of action potential creation, propagation or termination in a ventricular cardiac muscle cell contributing to the regulation of its contraction. This typically occurs via modulation of the activity or expression of voltage-gated ion channels.
Identifier: GO:0098911
Parent terms: is a regulation of cardiac muscle cell contraction; is a regulation of cardiac muscle cell action potential
Regulates: regulates ventricular cardiac muscle cell action potential
Child terms with annotated genes: negative regulation of ventricular cardiac muscle cell action potential (1)
